Organism: Candida dubliniensis CD36
Source: Gene Ontology annotations
Aspect: molecular function
Evidence codes: IEA electronic annotation

Genes annotated directly (1):
- CD36_43940: enables, IEA

GO term: ureidoglycolate hydrolase activity
Catalysis of the reaction: (S)-ureidoglycolate + H2O + 2 H+ = CO2 + glyoxylate + 2 NH4.
Identifier: GO:0004848
Synonyms: ureidoglycolate amidohydrolase activity
Parent terms: is a hydrolase activity, acting on carbon-nitrogen (but not peptide) bonds, in linear amides
